microRNA set: type II transforming growth factor beta receptor binding (GO:0005114)
Species: Mus musculus
Database: miEAA, GO Annotations indirect mature

microRNAs (36):
mmu-miR-378a-3p, mmu-miR-29b-3p, mmu-miR-181b-5p, mmu-miR-15a-5p, mmu-miR-335-3p, mmu-miR-199a-5p, mmu-miR-466i-5p, mmu-let-7b-5p, mmu-miR-425-5p, mmu-miR-21a-5p, mmu-miR-145a-5p, mmu-miR-1199-5p, mmu-miR-29b-2-5p, mmu-miR-130b-3p, mmu-miR-23b-3p, mmu-miR-23a-3p, mmu-miR-370-3p, mmu-miR-466k, mmu-miR-141-3p, mmu-miR-140-5p, mmu-miR-541-5p, mmu-miR-122-5p, mmu-miR-3095-3p, mmu-miR-9-5p, mmu-miR-466l-5p,
mmu-miR-3069-3p, mmu-miR-297a-5p, mmu-miR-466d-5p, mmu-miR-301b-3p, mmu-miR-495-3p, mmu-miR-200a-3p, mmu-miR-31-5p, mmu-miR-181a-5p, mmu-miR-1192, mmu-miR-340-5p, mmu-miR-2136
